GO term: 5-hydroxymethyluracil DNA N-glycosylase activity
Species: Schizosaccharomyces pombe
Database: Gene Ontology annotations
Description: Catalysis of the removal of 5-hydroxymethyluracil bases by cleaving the N-C1' glycosidic bond between the oxidized pyrimidine and the deoxyribose sugar.
Identifier: GO:0034043
Synonyms: 5-hmU DNA N-glycosylase activity
Parent terms: is a oxidized pyrimidine nucleobase lesion DNA N-glycosylase activity
Aspect: molecular function
Evidence codes: IDA direct assay

Genes annotated directly (1):
- nth1 (DNA endonuclease III): enables, IDA PMID:17641464
